Organism: Homo sapiens
Source: Gene Ontology annotations
Aspect: molecular function
Evidence codes: IDA direct assay; IEA electronic annotation

Genes annotated directly (4):
- MOV10L1: enables, IEA
- MOV10: enables, IDA PMID:24726324; IEA
- IGHMBP2 (immunoglobulin mu DNA binding protein 2): enables, IDA PMID:19158098; IEA
- UPF1: enables, IDA PMID:26138914; IEA

GO term: 5'-3' RNA helicase activity
Unwinding of an RNA helix in the 5' to 3' direction, driven by ATP hydrolysis.
Identifier: GO:0032574
Synonyms: 5' to 3' RNA helicase activity; ATP-dependent 5' to 3' RNA helicase activity; ATP-dependent 5'-3' RNA helicase activity
Parent terms: is a RNA helicase activity
